# peroxisomal disease

Organism: Rattus norvegicus
Source: Alliance of Genome Resources disease annotations
Evidence codes: IEA electronic annotation; IMP mutant phenotype

An inherited metabolic disorder that involves peroxisome malfunction.

Associated genes (4):
- Pex6 (peroxisomal biogenesis factor 6): implicated, IMP PMID:7493019
- Pex10 (peroxisomal biogenesis factor 10): implicated via orthology, IEA based on Pex10 (Dme)
- Pex2 (peroxisomal biogenesis factor 2): implicated via orthology, IEA based on Pex2 (Dme)
- Phyh (phytanoyl-CoA 2-hydroxylase): implicated via orthology, IEA based on PHYH (Hsa)

Further genes annotated to more specific terms (44):
Pex16, Acsbg2, Pex13, Acsbg1, Sugct, Pex12, Il2, Scp2, Crp, Acox1, Rhoa, Pex1, Mmp2, Pex7, Elovl7, Pex11b, Acsbg3, Amacr, Pex14, Acbd5, Timp1, Mvk, Mmp10, Agps, Pex26,
Abcd3, Nr5a1, Pex5l, Pex19, Tnf, Rhob, Hsd17b4, Rhoc, Rhoal1, Pex5, Abcd1, Gnpat, Pex3, Abcd2, Ndrg1, Mmp9, Far1, Cat, Elovl1

Identifier: DOID:906
Synonyms: General Peroxisomal Dysfunction; general peroxisomal dysfunctions; Multiple Peroxisomal Dysfunction; Multiple Peroxisomal Dysfunctions; Peroxisomal Disorder; Peroxisomal Disorders
Parent terms: is a inherited metabolic disorder
Child terms with annotated genes: mevalonic aciduria (3); peroxisomal acyl-CoA oxidase deficiency (1); alpha-methylacyl-CoA racemase deficiency (1); Mitchell syndrome (1); peroxisomal biogenesis disorder (24); retinal dystrophy with leukodystrophy (1); D-bifunctional protein deficiency (1); congenital bile acid synthesis defect 4 (1); glutaric acidemia type 3 (1); Refsum disease (3); adrenoleukodystrophy (14); rhizomelic chondrodysplasia punctata (5); acatalasia (1)
